# Corticobasal degeneration

Organism: Homo sapiens
Source: Enrichr library Rare Diseases AutoRIF Gene Lists
Set type: genes associated with a disease
Resource: https://amp.pharm.mssm.edu/geneshot/

Genes (184):
ACE, ACR, ADNP, ADRB2, AEN, AIDA, AIF1, ALPI, ANG, APOD, APOE, APP, ARC, ASL, ATM, ATXN2, BAD, BCHE, BCL11B, BDNF, BNIP1, BPI, BRAT1, C2, C3,
C7, C9orf72, CA1, CA2, CA3, CA4, CAMK2A, CASP3, CBL, CBS, CCNB1, CD14, CD34, CD44, CD68, CDK5, CFD, CHAD, CHAT, CHI3L1, CHIA, CHMP2B, CIC, CIT, COIL,
COQ2, CRHR1, CSF1R, CTH, CXCR4, DMD, ECD, EGFR, EIF2AK3, EIF2B1, EIF2B2, EN1, ERG, FAU, FH, FKBP4, FUS, GAL, GAN, GBA1, GFAP, GLDC, GPRIN1, GRK2, GRK5,
GRN, GSK3B, GSS, HCRT, HDAC6, HMOX1, HP, HRAS, HSPB1, HTT, IL2RA, INS, IRS1, ITM2B, KIF13B, KIN, KIT, KLK6, KY, LAMP1, LAMP2, LEP, LMO4, LPA, LRRC37A,
LRRK2, LTA, MALL, MAP1B, MAP2, MAPK8, MAPT, MBP, MKI67, MOBP, MOK, MPG, MRS2, MSN, MTOR, MYC, NAPB, NEUROG1, NGF, NMS, NOS1, NSF, NTS, NUB1, NUCLEOLIN,
OGG1, PALM, PANK2, PARK7, PDC, PGBD5, PHF1, PICALM, PIN1, PINK1, PIR, PITX3, PML, POLE, PRKN, PRNP, PSEN1, PSEN2, PTEN, RAN, RD3, RET, RHO, ROCK1, ROCK2,
SATB2, SLA, SLC17A7, SLC1A1, SLC1A3, SLC6A6, SLC9A6, SNCA, SOD1, SOS1, SOX5, SQSTM1, STH, STRADA, STX6, SYP, TAF15, TARDBP, TBK1, TBKBP1, TG, TGOLN2, TLE5, TMEM106B, TPPP,
TREM2, TST, UBB, UCHL1, UNC13A, VCP, VIM, WNT3, ZHX2
